Compounds and their targets, DGIdb
Organism: Homo sapiens

ABT-299: PTAFR (inhibitor; GuideToPharmacology)
L659989: PTAFR (inhibitor; GuideToPharmacology)
SCH 40338: PTAFR (inhibitor; GuideToPharmacology)
CV-6209: PTAFR (inhibitor; GuideToPharmacology)
CV-3988: PTAFR (inhibitor; GuideToPharmacology); EHMT2 (DTC)
ISRAPAFANT: PTAFR (inhibitor; GuideToPharmacology, TTD); AR (DTC)
VISMODEGIB: PTCH1 (other/unknown; CGI, CIViC, MyCancerGenome, OncoKB); SMO (inhibitor, other/unknown; CGI, CIViC, COSMIC, ChEMBL, DoCM, GuideToPharmacology, MyCancerGenome, TALC, TTD); SHH (DTC)
MEK INHIBITOR CI-1040: PTEN (CIViC)
UMI-77: PTEN (JAX-CKB)
AR-mTOR-26: PTEN (JAX-CKB)
GSK2256098: PTEN (JAX-CKB)
RER: PTEN (JAX-CKB)
RMC-5552: PTEN (JAX-CKB)
OP449: PTEN (JAX-CKB)
CX-5461: PTEN (JAX-CKB)
YU238259: PTEN (JAX-CKB); ATM (JAX-CKB)
COMMENSAL BACTERIAL STRAIN FORMULATION VE800: PTEN (JAX-CKB); BRAF (JAX-CKB)
DETD-35: PTEN (JAX-CKB); BRAF (JAX-CKB)
PKI-402: PTEN (JAX-CKB); PIK3CA (JAX-CKB)
BORUSSERTIB: PTEN (JAX-CKB); PIK3CA (JAX-CKB)
DHM25: PTEN (JAX-CKB); PIK3CA (JAX-CKB)
MS417: PTEN (JAX-CKB); PIK3CA (JAX-CKB); BRD4 (inhibitor; GuideToPharmacology)
RISOVALISIB: PTEN (JAX-CKB); PIK3CA (inhibitor; GuideToPharmacology, JAX-CKB)
P6949: PTEN (inhibitor; GuideToPharmacology); CDC25A (DTC); CDC25B (DTC)
TS-022: PTGDR (TTD)
ONO-4053: PTGDR (TTD)
SAR-389644: PTGDR (TTD)
192C86: PTGDR (TTD)
FEVIPIPRANT: PTGDR (TTD); PTGDR2 (inhibitor; ChEMBL, GuideToPharmacology)
SETIPIPRANT: PTGDR (TTD); PTGDR2 (inhibitor; ChEMBL, GuideToPharmacology, TTD)
L-644,698: PTGDR (agonist; GuideToPharmacology)
RS 93520: PTGDR (agonist; GuideToPharmacology)
BW 245C: PTGDR (agonist; GuideToPharmacology)
SQ-27986: PTGDR (agonist; GuideToPharmacology)
L-888,291: PTGDR (agonist; GuideToPharmacology); PTGDR2 (agonist; GuideToPharmacology)
PGJ2: PTGDR (agonist; GuideToPharmacology); PTGDR2 (agonist; GuideToPharmacology)
ASAPIPRANT: PTGDR (inhibitor; ChEMBL, GuideToPharmacology, TTD)
BWA868C: PTGDR (inhibitor; GuideToPharmacology)
ONO-AE3-237: PTGDR (inhibitor; GuideToPharmacology)
[3H]BWA868C: PTGDR (inhibitor; GuideToPharmacology)
